dorsal spinal cord development (GO:0021516)
Danio rerio, FishEnrichr library GO Biological Process GeneRIF

Set type: genes linked to the term through PubMed papers that mention both

Genes (13):
pcdh19, tnfa, pcdh17, klf6a, cdh6, raf1a, cdk10, klf7a, fzd3a, vangl2, scrib, traf2a, slc16a2
